Transcription factor: SOX17 (SRY-box transcription factor 17)
Species: Homo sapiens
Database: ChEA3 tissue library, upper GI
Content: genes co-expressed with the factor in samples of this tissue

Co-expressed genes (300):
KLHL14, SLC4A1APP2, RP11-467J12.3, PAIP1P1, GGN, PPIAP6, RP11-326C3.16, AC010150.1, RPL7AP65, RAC1P4, RP1-228P16.7, VN1R80P, MTCYBP3, RP11-158M2.6, RP1-190J20.2, OR10AA1P, GAPDHP44, ZSWIM5P2, AC004938.5, RP11-578F21.1, CTD-2063L20.1, CATSPERE, NPM1P13, PCP2, AP000281.1,
RP11-1281K21.10, MRPL49P1, RPL30P11, BBOX1, ACVR1C, ZNF780B, RP11-347C18.1, NBPF13P, CH17-39B16.1, HIGD2B, GLP1R, ZFP91-CNTF, MRGPRX1, RP11-71H17.1, SUMO1P1, SGO1P2, MEMO1P3, TUBE1, ZNF175, MRGPRX2, RP11-240B13.2, PRDM10, HORMAD1, RNF180, RP11-255M6.1,
IPMK, LGI3, MMGT1, PAQR9, ANKRD53, PRKXP1, PDCL3P6, RP11-120J4.1, KRT18P36, NUDT13, TRMT10A, LTBP3, RPL5P27, HTR1E, NYAP1, RPS4XP1, AP000354.2, RP11-435F17.1, NUP62CL, NRN1, NMNAT2, GADD45G, DTX1, FAM187A, CDK20,
ADCY8, ELAVL2, RP11-94D20.1, FTLP10, TGM2, MTND2P16, ZWILCH, SESN2, RP11-552E4.3, AC013470.6, MYH1, RP11-503N18.5, KBTBD11, FAM8A1, SAMD15, CBLN3, SMIM30, CYLC2, MAP3K19, IRX3, AC097523.1, ZNF660, RP11-781E19.1, NUDCD3, NDUFAF5,
MYOCD, FUT8, RPS4XP14, CACNG2, ENTREP1, UGT2A1, PTTG2, CEP68, FAM50B, ENAM, SIRPB2, GTF3AP2, POM121L1P, GPC4, AC000111.4, MPZL1, TERF1, CLC, AC079753.4, FTLP18, TRPM1, UBOX5, OR4C10P, OR5B15P, AGRP,
ZIK1P1, RP11-85G20.1, OR6S1, BSPH1, RP11-345I18.6, PABPC1L2A, PTP4A1P2, TBX4, LHB, SCRT1, CTSO, ZNF92, AC016561.1, RP11-366M4.14, LCE1E, PRG2, ARL5AP3, CELA1, RCC2P8, RBPJL, XXBAC-BPG13B8.11, BTF3L4, AC113404.1, RP11-848P1.7, ZNF345,
FASLG, RP11-686D22.10, RP11-397E7.4, MRPS18BP1, RPS4XP18, RPL12P29, ROR1, OR5BH1P, AC012314.19, PCDHB17P, RP11-745K9.2, INPP4A, RP11-746M1.2, HNRNPA1P19, PTF1A, AIM2, GRID2, AMZ2P1, RP11-18B3.3, UQCC5, NHP2P2, PRSS57, USH1C, BTG4, LHX2,
NALF2, RPRML, RP11-1109M24.14, SLC25A24P2, ERCC1, RP11-534I8.1, MARK2P13, AC011753.6, CCDC121, LRRC14B, VTA1P2, RPL15P1, CLEC2L, AC073900.4, MFAP1P1, GZMK, XKRYP3, XKRYP6, RP11-63K6.1, RP11-133L14.2, TRAT1, MTND2P40, RPL32P26, RP11-378I6.2, PKHD1,
TEKT4P2, RPL26P9, CIMIP5, PLCD3, RP11-758G22.2, PSMB6, SOX18, PLCXD2, SERPINA10, PAX4, CYP3A51P, TARDBPP2, TBC1D3P4, XXBAC-BPG637J10.3, CELA2A, CACNG1, STKLD1, SPARCL1, TIGIT, HSPA2, CEP70, CTD-2574D22.6, PLAAT2, KIF3B, CCT5P1,
DMAC1P1, HIGD1B, ZNF48, SIRPA, ELL2P1, RP1-159A19.3, RP11-109N23.6, TAF1A, NUDT14, PARL, KCNAB1, RP11-208C17.4, BX842568.4, SYT2, ZNF155, DNAAF9, SAXO1, C8A, CDK8, DNAAF2, RP5-934G17.6, SLC6A17, RP11-807C20.2, TSPOAP1, SAMD5,
PPM1A, RP11-419M24.5, RP11-386G11.11, AC008592.3, RP11-410C4.1, RP11-324J13.1, MTND5P25, RP11-124G5.1, PRAC1, ZBTB26, TCF7L1, CHRNA6, OR6M1, EIF4BP6, WHRN, ADGRE2, GSTM4, SPON1, CTD-2114J12.1, SHLD2P1, ZNF670, AC022819.1, FMC1-LUC7L2, ACTBP11, ERAP2,
TRAV30, RP11-411B10.8, TMCO4, RP11-644F5.15, KCTD14, MICU3, WIF1, RP11-452N17.1, AP5Z1, RBM24, BRD7P1, AP2A2, CGRRF1, RPL31P2, RP11-327P2.7, C17orf78, ATP1B2, OPN3, KDSR, KRT8P50, BEND3P1, NPM1P39, KRT223P, FGF22, PRTG
